Organism: Homo sapiens
Source: DSigDB
Evidence: PubChem bioassay activity

Targets (3):
- HSPB1 (heat shock protein family B (small) member 1): Ratio Potency (uM) 26.6011 uM
- NFE2L2 (NFE2 like bZIP transcription factor 2): Ratio Potency (uM) 16.1523 uM
- POLK (DNA polymerase kappa): Potency 6.7016 uM

Compound: ENTACAPONE
